Organism: Homo sapiens
Source: Gene Ontology annotations
Aspect: molecular function
Evidence codes: IBA biological aspect of ancestor

Genes annotated directly (2):
- PDS5B: enables, IBA
- PDS5A: enables, IBA

GO term: cohesin unloader activity
Facilitating a conformational change to unload a cohesin complex from sister chromatids.
Identifier: GO:0140670
Synonyms: cohesin unloading activity
Parent terms: is a catalytic activity, acting on DNA
